protein localization to heterochromatin (GO:0097355)
Drosophila melanogaster, FlyEnrichr library GO Biological Process GeneRIF

Set type: genes linked to the term through PubMed papers that mention both

Genes (13):
- SuUR (Suppressor of Under-Replication)
- His3.3A (Histone H3.3A)
- Su(var)205 (Suppressor of variegation 205)
- HP1b (Heterochromatin Protein 1b)
- ADD1 (ADD domain-containing protein 1)
- peo (pendolino)
- piwi (P-element induced wimpy testis)
- PCNA (Proliferating cell nuclear antigen)
- wge (winged eye)
- dlp (dally-like)
- His2Av (Histone H2A variant)
- HP1c (Heterochromatin Protein 1c)
- asf1 (anti-silencing factor 1)
